Organism: Homo sapiens
Source: Enrichr library DisGeNET
Set type: genes associated with a disease
Resource: https://www.disgenet.org

Genes (31):
AICDA, BTK, CCNO, CD19, CD27, CD40, CD40LG, CD80, CDR3, CHI3L1, CYBB, EBI3, FCER2, HPRT1, IGHV3-23, IKBKG, IL10, IL18R1, IL2RA, IL4, ISG20, MRFAP1, NCF1, PIK3CD, PRKG1,
REG1A, SLC3A2, SWAP70, TNF, TRAP, UNG

Gene set: Hyper-IgM Immunodeficiency Syndrome, Type 1
